# spastic diplegia

Organism: Rattus norvegicus
Source: Rat Genome Database disease ontology annotations
Evidence codes: ISO sequence orthology

A spastic cerebral palsy that affects lower extremities resulting in tight leg and hip muscles. The legs cross at the knees, making it difficult to walk.

Genes annotated directly (29):
- Als2 (alsin Rho guanine nucleotide exchange factor ALS2): ISO from ClinVar PMID:11586298
- Ap4m1 (adaptor related protein complex 4 subunit mu 1): ISO from ClinVar PMID:17576681
- Ap5z1 (adaptor related protein complex 5 subunit zeta 1): ISO from ClinVar PMID:25741868
- Cftr (CF transmembrane conductance regulator): ISO from ClinVar PMID:11186891
- Clcn1 (chloride voltage-gated channel 1): ISO from ClinVar PMID:10430417
- Ctnnb1 (catenin beta 1): ISO from ClinVar PMID:24668549
- Cyp2u1 (cytochrome P450, family 2, subfamily u, polypeptide 1): ISO from ClinVar PMID:23176821
- Des (desmin): ISO from ClinVar PMID:17325244
- Dok7 (docking protein 7): ISO from ClinVar PMID:25741868
- Eef1a2 (eukaryotic translation elongation factor 1 alpha 2): ISO from ClinVar PMID:25741868
- Ehmt1 (euchromatic histone lysine methyltransferase 1): ISO from ClinVar PMID:25741868
- F2 (coagulation factor II, thrombin): ISO from ClinVar PMID:20301327
- F8 (coagulation factor VIII): ISO from ClinVar PMID:25741868
- Gja1 (gap junction protein, alpha 1): ISO from ClinVar PMID:28492532
- Hecw2 (HECT, C2 and WW domain containing E3 ubiquitin protein ligase 2): ISO from ClinVar PMID:23545411
- Ifih1 (interferon induced with helicase C domain 1): ISO from ClinVar PMID:25741868
- Kcnj10 (potassium inwardly-rectifying channel, subfamily J, member 10): ISO from ClinVar PMID:32581362
- Kcnv2 (potassium voltage-gated channel modifier subfamily V member 2): ISO from ClinVar PMID:17896311
- Kmt2b (lysine methyltransferase 2B): ISO from ClinVar PMID:25741868
- Polr3b (RNA polymerase III subunit B): ISO from ClinVar PMID:25339210
- Ptpn11 (protein tyrosine phosphatase, non-receptor type 11): ISO from ClinVar PMID:11704759
- Rnaseh2b (ribonuclease H2, subunit B): ISO from ClinVar PMID:16845400
- Sbds (Sbds, ribosome maturation factor): ISO from ClinVar PMID:12496757
- Slc2a1 (solute carrier family 2 member 1): ISO from ClinVar PMID:21832227
- Snapc4 (small nuclear RNA activating complex, polypeptide 4): ISO from ClinVar PMID:36965478
- Stx1b (syntaxin 1B): ISO from ClinVar PMID:25741868
- Tango2 (transport and golgi organization 2 homolog): ISO from ClinVar PMID:26805781
- Tubb4a (tubulin, beta 4A class IVa): ISO from ClinVar PMID:24526230
- Umps (uridine monophosphate synthetase): ISO from ClinVar PMID:25741868

Genes annotated directly: ISO from ClinVar (5):
Kpna4 Samhd1 Capn10 Zdhhc15 Kmt2a

Identifier: DOID:10965
Synonyms: cerebral spastic infantile paralysis; infantile diplegic cerebral palsy; infantile spastic cerebral palsy; Little's disease; Littles disease; spastic diplegias
Parent terms: is a spastic cerebral palsy
